PF-573228
Homo sapiens, Probes & Drugs

Targets (6):
- CDK7 (cyclin dependent kinase 7): biochemical pActivity 6.71
- ULK1 (unc-51 like autophagy activating kinase 1): biochemical pActivity 5.96
- PTK2B (protein tyrosine kinase 2 beta): biochemical pActivity 6.6; cellular pActivity 5.44
- CCNB1 (cyclin B1): biochemical pActivity 6.31
- PTK2 (protein tyrosine kinase 2): biochemical pActivity 8.4; cellular pActivity 7.3
- CDK1 (cyclin dependent kinase 1): biochemical pActivity 6.31
